Organism: Homo sapiens
Source: Probes & Drugs

Targets (6):
- ALDH1A1 (aldehyde dehydrogenase 1 family member A1): biochemical pActivity 4.8
- MAPT (microtubule associated protein tau): biochemical pActivity 4.85
- GAA (alpha glucosidase): biochemical pActivity 5.4
- NPC1 (NPC intracellular cholesterol transporter 1): biochemical pActivity 5.5
- RAB9A (RAB9A, member RAS oncogene family): biochemical pActivity 5.55
- L3MBTL1 (L3MBTL histone methyl-lysine binding protein 1): biochemical pActivity 5.0

Compound: WAY-305251
